B-cell receptor CD22 (CD22)
Therapeutic Target Database, successful target

Gene: CD22
Synonyms: T-cell surface antigen Leu-14; Siglec-2; Sialic acid-binding Ig-like lectin 2; SIGLEC2; Leu-14; BL-CAM; B-lymphocyte cell adhesion molecule
Class: Immunoglobulin
Function: May be involved in the localization of B-cells in lymphoid tissues. Binds sialylated glycoproteins; one of which is CD45. Preferentially binds to alpha-2,6-linked sialic acid. The sialic acid recognition site can be masked by cis interactions with sialic acids on the same cell surface. Upon ligand induced tyrosine phosphorylation in the immune response seems to be involved in regulation of B-cell antigen receptor signaling. Plays a role in positive regulation through interaction with Src family tyrosine kinases and may also act as an inhibitory receptor by recruiting cytoplasmic phosphatases via their SH2 domains that block signal transduction through dephosphorylation of signaling molecules. Mediates B-cell B-cell interactions.

Drugs by highest clinical status
Approved: Moxetumomab pasudotox (modulator); Inotuzumab ozogamicin; OspA lipoprotein (binder)
Phase 3: Epratuzumab
Phase 2: CAR-T cells targeting CD22 (car-t-cell-therapy); BL-22
Phase 1/2: Anti-CD22-CAR-transduced T cells (car-t-cell-therapy); CD22 CAR-T (car-t-cell-therapy); CD22-Targeted CAR-T cells (car-t-cell-therapy); CAR-T cells targeting CD22 (car-t-cell-therapy); Anti-CD22 CAR-T cells (car-t-cell-therapy); AUTO3 (car-t-cell-therapy(dual specific)); CART-19/22 (car-t-cell-therapy(dual specific)); CD19 and CD22 CAR-T Cells (car-t-cell-therapy(dual specific)); 4SCAR19/22 T cells (car-t-cell-therapy(dual specific)); Anti-CD19/22-CAR vector-transduced T cells (car-t-cell-therapy(dual specific)); CD19-TCRz-41BB and CD22-TCRz-41BB CAR-T Cells (car-t-cell-therapy(dual specific)); 4SCAR19 and 4SCAR22 (car-t-cell-therapy(dual specific)); CD19 and CD22 CAR-T Cells (car-t-cell-therapy(dual specific))
Phase 1: Anti-CD22; CART-22 cells (car-t-cell-therapy); CD22-CART (car-t-cell-therapy(dual specific)); CART22 cells expressing anti-CD22 scFv TCRz:41BB (car-t-cell-therapy); Anti-CD22 CAR-T cells (car-t-cell-therapy); CD22-specific CAR T-cells also expressing an EGFRt (car-t-cell-therapy); JCAR018 (immunomodulator); Retroviral vector-transduced autologous T cells to express CD22-specific CARs (car-t-cell-therapy); CART22 cells (car-t-cell-therapy); CART22-65s cells (car-t-cell-therapy); UCART-22; Lumoxiti; TRPH-222; CD19/CD22 CAR T cells (car-t-cell-therapy(dual specific)); Patient-derived CD19- and CD22 specific CAR (car-t-cell-therapy(dual specific)); CART22-65s cells and huCART19 Cells (car-t-cell-therapy(dual specific)); CD19/CD22 CAR T-Cells (car-t-cell-therapy(dual specific)); Combotox (modulator); CD19/CD22 Chimeric Antigen Receptor T Cells (car-t-cell-therapy(dual specific)); Donor-derived CD19/22 bispecific CAR-T cells (car-t-cell-therapy(dual specific)); JNJ-75348780
Discontinued in Phase 2: DCDT-2980S; RG7593 (modulator)
Preclinical: ATA2431
Investigative: MEDI-553; Anti-CD22/CD19 mab-toxin conjugate (modulator)
